Phenotype: abnormal protein processing
Species: Schizosaccharomyces pombe
Database: PomBase single-locus phenotype annotations
Description: A cellular process phenotype in which protein processing is abnormal. Protein processing is the cleavage of one or more bonds within a protein that leads to the formation of mature, fully functional protein.
Identifier: FYPO:0006374
Synonyms: abnormal protein maturation by peptide bond cleavage; abnormal protein maturation by peptide bond hydrolysis
Parent terms: is a abnormal protein metabolic process
Child terms with annotated genes: abnormal protein processing during vegetative growth (40); decreased protein processing during nitrogen starvation (5)

Genes whose perturbation gives this phenotype (2):
- rbd1 (rhomboid protease): rbd1delta (deletion, microscopy) PMID:20621843
- nup189 (nucleoporin Nup98 and Nup96): nup189(uncleavable) (amino_acid_mutation, Not assayed or wild type, cell growth assay) PMID:26137436

Further genes annotated to more specific terms (41):
atg1, dsc2, krp1, dsc4, rbd2, gcs1, scp1, atg6, ubp15, ufd1, isp6, atg9, dsc1, dsc3, trx2, pdf1, vps45, ubc4, met6, pqr1, ptc4, cpp1, sxa2, cdc48, mga2,
sre2, ppr6, crd1, sec28, psp3, sde2, sre1, dsc5, hva22, vps66, pca1, pik3, atg8, sst4, fsv1, fxn1
